Relations of Homo sapiens OR51B5 in curated interaction databases, through Pathway Commons

OR51B5 interacts with DUSP29 (BioGRID) [PMID 33961781].